# cerebellum atrophy

Organism: Mus musculus
Source: Mouse Genome Informatics, Mammalian Phenotype annotations of single-gene genotypes

acquired diminution of the size of the cerebellum associated with wasting as from death and reabsorption of cells, diminished cellular proliferation, decreased cellular volume, pressure, ischemia, malnutrition, reduced function or malfunction, or hormonal changes

Genes whose perturbation gives this phenotype (17):
- Prkab1 (protein kinase, AMP-activated, beta 1 non-catalytic subunit): Prkab1<Gt(RRR454)Byg>/Prkab1<Gt(RRR454)Byg> PMID:19217427
- Gnptab (N-acetylglucosamine-1-phosphate transferase, alpha and beta subunits): Gnptab<nym>/Gnptab<nym> PMID:25107912
- Smpd1 (sphingomyelin phosphodiesterase 1, acid lysosomal): Smpd1<tm1Esc>/Smpd1<tm1Esc> PMID:7670466
- L1cam (L1 cell adhesion molecule): L1cam<tm1(tTA)Msch>/Y PMID:11164829; L1cam<tm1Mtei>/Y PMID:11164829
- Clp1 (CLP1, cleavage and polyadenylation factor I subunit): Clp1<em1Slac>/Clp1<em2Slac> PMID:34548404
- Morc2a (microrchidia 2A): Morc2a<em1Snupy>/Morc2a<+> PMID:34695197
- Dnah5 (dynein, axonemal, heavy chain 5): Dnah5<Tg1Htz>/Dnah5<Tg1Htz> PMID:11912187
- Tubb4a (tubulin, beta 4A class IVA): Tubb4a<Jit>/Tubb4a<Jit> PMID:35171680; Tubb4a<Jit>/Tubb4a<+> PMID:35171680; Tubb4a<Jit>/Tubb4a<tm1(KOMP)Wtsi> PMID:35171680
- Wwox (WW domain-containing oxidoreductase): Wwox<em1Mald>/Wwox<em1Mald> PMID:36828035
- Cntnap1 (contactin associated protein-like 1): Ccr10/Cntnap1<tm1Bhat>/Ccr10/Cntnap1<tm1Bhat> PMID:17549747
- Prnp (prion protein): Prnp<tm2Lnq>/Prnp<tm2Lnq> PMID:19709627
- Opa1 (OPA1, mitochondrial dynamin like GTPase): Opa1<tm1.1Geno>/Opa1<+> PMID:23250881
- Jam3 (junction adhesion molecule 3): Jam3<tm1Rha>/Jam3<tm1Rha> PMID:23029139
- Elp2 (elongator acetyltransferase complex subunit 2): Elp2<em2Bjw>/Elp2<em2Bjw> PMID:33976153; Elp2<em2Bjw>/Elp2<em3Bjw> PMID:33976153
- Cacna1a (calcium channel, voltage-dependent, P/Q type, alpha 1A subunit): Cacna1a<tg-rol>/Cacna1a<tg-rol> PMID:12023053; Cacna1a<Wb>/Cacna1a<+> PMID:17376154; Cacna1a<Wb>/Cacna1a<Wb> PMID:17376154; 1 more
- Cers1 (ceramide synthase 1): Cers1<tm1.1Kwi>/Cers1<tm1.1Kwi> PMID:23074226
- Grid2 (glutamate receptor, ionotropic, delta 2): Grid2<ho-Nancy>/Grid2<ho-Nancy> PMID:2400906; Grid2<Lc>/Grid2<ho-Nancy> PMID:12628171; Grid2<Lc-J>/Grid2<+> PMID:10804210; 1 more

Identifier: MP:0014185
Synonyms: atrophic cerebellum; cerebellar atrophy
Parent terms: is a small cerebellum; is a hindbrain atrophy
